Organism: Homo sapiens
Source: CellMarker 2.0
Tissue: Brain
Condition: normal

Marker genes (4):
- CD19 (CD19 molecule): experiment (PMID 31047767, 31332390, 34880454)
- CD79A (CD79a molecule): experiment (PMID 32961131)
- MS4A1 (membrane spanning 4-domains A1): reported as CD20; experiment (PMID 18825001, 31332390, 32577755, 34880454); review (PMID 32832663)
- PTPRC (protein tyrosine phosphatase receptor type C): reported as B220; experiment (PMID 32961131)

Cell type: B cell, Brain
Cell Ontology: CL:0000236
Papers: Evidence of inflammatory cell involvement in brain arteriovenous malformations. Neurosurgery 2008 (PMID 18825001) | A cell type-specific transcriptomic approach to map B cell and monocyte type I interferon-linked pathogenic signatures in Multiple Sclerosis. Journal of autoimmunity 2019 (PMID 31047767) | A case report of clonal EBV-like memory CD4 + T cell activation in fatal checkpoint inhibitor-induced encephalitis. Nature medicine 2019 (PMID 31332390) | Molecular signature of slowly expanding lesions in progressive multiple sclerosis. Brain : a journal of neurology 2020 (PMID 32577755) | Deep learning-based cell composition analysis from tissue expression profiles. Science advances 2020 (PMID 32832663) | Single-Cell Analyses Identify Brain Mural Cells Expressing CD19 as Potential Off-Tumor Targets for CAR-T Immunotherapies. Cell 2020 (PMID 32961131) | Single-cell RNA sequencing reveals B cell-related molecular biomarkers for Alzheimer's disease. Experimental & molecular medicine 2021 (PMID 34880454)
